# PMC6547541-13059 2019 1713 MOESM2 ESM.xlsx-Eig DN-Unnamed 18

Organism: Homo sapiens
Source: Enrichr library Rummagene signatures
Set type: gene sets mined from supplementary tables of open-access papers
Resource: https://rummagene.com/

Labelled down (344):
TCIM, UGT1A6, MAPK6, FAM107B, TARBP2, IL27RA, KLF4, SPTBN5, TRAF4, IL17RE, TRABD, MERTK, VTN, KLF6, LMO4, PTPN14, C3, TNFRSF10B, TET3, TNFRSF10C, HOMER3, GALNT7, CRY2, SRPK1, RASEF,
DUSP16, NFE2L3, PRDM16, PPM1J, SLC35E1, F2RL1, MPV17L, TRIM45, SMAD1, SMARCD1, ATF3, TBC1D16, PAQR7, FDXR, GSTA3, SGK1, DNASE1, CHMP4C, METRNL, EIF4G1, POLD4, PROX1, TMC7, PIEZO1, TRPM4,
EPN3, SLC9A1, TSKU, SLC22A25, RELB, SNX33, NOSTRIN, ZBTB7B, ASL, CTDSP1, NGEF, OCLN, EPHB4, NEDD4, LARGE1, RPS6KB2, ITPKA, GNG2, CADPS2, FZD5, SMAGP, SERPINA3, DDX12P, IGSF9, SLC25A15,
VWA2, GPR160, OASL, TTC7A, ZBTB16, RBPMS2, CAMKK2, CYP3A5, SLC19A1, SPRY1, MICB, OVOL1, SLC41A1, TC2N, OTUD7B, CDC6, CCDC69, DDX11L8, OSMR, LYPD6B, SMARCD2, TNFRSF10A, EZH2, ESRP2, CILK1,
PRKCSH, HDAC11, LYN, NME2P1, FOXC1, KCNK15, ZNF710, RBM38, POU2AF1, NINJ1, MMP14, FHIP1A, LTF, ODAM, ITGA6, JUN, MICA, FOSL2, AVPI1, TNFRSF10D, TM4SF1, SLC22A10, LGR4, TP53I11, TK1,
CREB3L1, CTSE, NDOR1, HPD, MCCC1, TMEM220, SIPA1, PIERCE1, NR5A2, RASGRP3, ZNF598, DIAPH1, RHOU, PALM3, RAB11FIP4, CDC42EP5, SAV1, CBLC, NME1-NME2, SMAD6, CXCL3, IQGAP2, C4B_2, PIWIL4, SLC26A9,
MTR, MGAT5, MGLL, CAMK1D, MKNK1, HTR3A, SEMA4G, TCEA3, YDJC, UBA7, RRAD, SULT1A4, GYS1, RIMS3, DOK7, FA2H, TPBG, MICALL1, KANK2, TPST2, DLG3, TJP1, EGFR, E2F1, CEBPA,
PIP5K1B, RAF1, ZMIZ2, EHD4, SULT1A3, ERBB3, TRAF7, PLBD1, WDR77, GJB1, PRSS16, EXOSC5, NHSL3, EPHA1, MLEC, SLC16A7, PLEKHN1, PTPRH, GSTA5, HLA-DMA, ZNF704, CDH1, CCDC68, LRRK1, CNN2,
HES6, EIF2AK3, ONECUT1, POLD1, GULP1, GPRC5A, DOCK5, MUC1, PSTPIP2, DPP3, E2F3, GFUS, SPATA13, IRF5, TCF3, TST, GDF15, LAMP3, NFKB2, TRIM31, PPRC1, BDH2, RHOD, NET1, PBLD,
PLA2G1B, GALNT6, RBPJ, ZFHX3, TNNI2, MPST, LNX2, GSTA2, HAMP, CHRDL2, DECR2, TCIRG1, FGFRL1, OTC, MYBBP1A, SP100, FBP1, PPARD, PHYHD1, SMO, GPT, MET, POLE4, RTN4R, C4B,
WWC1, PYGL, UBD, H6PD, HCFC1, IL1R2, DDX11, TANC1, GPC1, YAP1, PMEL, RETSAT, SLC22A9, ZFP36L1, OGFRL1, SKA3, C4A, PACS1, TMPRSS2, IL15RA, MYO1C, GPRC5C, BDKRB1, LGALS2, PLEK2,
TPD52L1, TMCO4, CA9, CFB, CDK9, SLC22A23, SULT1A1, HMGA1, NRG4, MOCOS, REEP6, ITGB6, RIPK3, SMPDL3B, CCNE1, SHANK2, NFATC1, ORAI1, CYBA, SP110, NEDD4L, CXCL2, EDN1, DUSP4, SGSH,
CXCL1, SLC25A37, IDE, SAMHD1, CTNND1, DNMBP, LRG1, CCN1, GSTA1, NPAS2, TGIF2, CFI, USP54, POLR2H, PLA2G10, MSRA, LSR, RAB27B, NME2, CD24, CES3, KCNQ1, OSBPL3, SECTM1, PSMB10,
ZYX, ITPRID2, TMEM97, SULT1A2, KIF1C, ENC1, DAG1, SEL1L3, RNASE1, PDP1, RNF144B, TLR3, ZNF444, CBX4, LRRN1, BCL2L12, UBE2U, SERPINB1, CLCF1

Study: PMC6547541
